Organism: Escherichia coli K-12
Source: Gene Ontology annotations
Aspect: biological process
Evidence codes: IBA biological aspect of ancestor; IEP expression pattern

Genes annotated directly (3):
- btsT (pyruvate:H(+) symporter): acts upstream of or within, IEP PMID:22685278; IEP PMID:24659770 | involved in, IBA
- cstA (pyruvate transporter CstA): involved in, IBA
- yhjX (putative transporter YhjX): acts upstream of or within, IEP PMID:23222720; IEP PMID:24659770

Further genes annotated to more specific terms (42):
- ahpC (alkyl hydroperoxide reductase, AhpC component)
- appA (periplasmic phosphoanhydride phosphatase/multiple inositol-polyphosphate phosphatase)
- appY (DNA-binding transcriptional activator AppY)
- argT (lysine/arginine/ornithine ABC transporter periplasmic binding protein)
- crp (DNA-binding transcriptional dual regulator CRP)
- dcyD (D-cysteine desulfhydrase)
- ftsY (signal recognition particle receptor)
- gabP (4-aminobutanoate:H(+) symporter)
- hyaA (hydrogenase 1 small subunit)
- hyaB (hydrogenase 1 large subunit)
- hyaC (hydrogenase 1 cytochrome b subunit)
- iraM (anti-adaptor protein IraM)
- iraP (anti-adaptor protein IraP)
- leuB (3-isopropylmalate dehydrogenase)
- mazG (nucleoside triphosphate pyrophosphohydrolase)
- mgtS (small protein MgtS)
- nfeF (NADPH-dependent Fe(3(+))-chelate reductase)
- nfuA (iron-sulfur cluster carrier protein NfuA)
- phoQ (sensor histidine kinase PhoQ)
- phoR (sensor histidine kinase PhoR)
- phoU (negative regulator of the pho regulon)
- psiE (putative phosphate starvation-inducible protein PsiE)
- pyrS (sensor histidine kinase PyrS)
- relE (mRNA interferase toxin RelE)
- rhsD (protein RhsD)
- rplK (50S ribosomal subunit protein L11)
- rsd (regulator of sigma D)
- ssuA (aliphatic sulfonate ABC transporter periplasmic binding protein)
- ssuB (aliphatic sulfonate ABC transporter ATP binding subunit)
- ssuC (aliphatic sulfonate ABC transporter membrane subunit)
- ssuD (FMNH2-dependent alkanesulfonate monooxygenase)
- ssuE (NADPH-dependent FMN reductase)
- tas (putative NADP(H)-dependent aldo-keto reductase Tas)
- tauA (taurine ABC transporter periplasmic binding protein)
- tauB (taurine ABC transporter ATP binding subunit)
- tauC (taurine ABC transporter membrane subunit)
- uspC (universal stress protein C)
- waaH (UDP-glucuronate:LPS(HepIII) glycosyltransferase)
- yeaG (protein kinase YeaG)
- ykgM (50S ribosomal subunit protein L31B)
- ytfK (stringent response modulator YtfK)
- zinT (metal-binding protein ZinT)

GO term: cellular response to nutrient levels
Any process that results in a change in state or activity of a cell (in terms of movement, secretion, enzyme production, gene expression, etc.) as a result of a stimulus reflecting the presence, absence, or concentration of nutrients.
Identifier: GO:0031669
Parent terms: is a response to nutrient levels; is a cellular response to stimulus
Child terms with annotated genes: cellular response to starvation (42); cellular response to nutrient (2); cellular response to nitrogen levels (3)
